Organism: Drosophila melanogaster
Source: Alliance of Genome Resources curated wild-type expression

Genes expressed here (8):
- ClC-a (Chloride channel-a): (adult stage, RNA in situ) PMID:23404107
- corto (corto): (adult stage, in situ reporter) PMID:15345053
- Drip (drip): (adult stage, RNA in situ) PMID:23404107
- hth (homothorax): (adult stage, in situ reporter) PMID:15345053
- Lkr (Leucokinin receptor): (adult stage, in situ reporter) PMID:30457986
- pnt (pointed): (adult stage, in situ reporter) PMID:15345053
- SecCl (Secretory chloride channel): (adult stage, in situ reporter) PMID:27172217
- tsh (teashirt): (adult stage, immunohistochemistry) PMID:23404107; (adult stage, in situ reporter) PMID:9264456; 1 more

Further genes annotated to more specific terms (1):
- Prip (prip)

Structure: adult Malpighian tubule Type II cell
Type II cell of the adult Malpighian tubule. These cells are found only in the upper tubule (initial, transitional and main segments) (Wang and Spradling, 2020). These cells show a bar-shaped morphology in the initial and transitional segments and stellate-shaped morphology in the main segment (Denholm et al., 2013).
Identifier: FBbt:00005736
Parent terms: is a adult specialized Malpighian tubule cell; is a Malpighian tubule Type II cell; part of adult upper Malpighian tubule
Child terms with annotated genes: adult Malpighian tubule stellate cell of main segment (5); adult Malpighian tubule bar-shaped cell (1)
